Organism: Mus musculus
Source: miEAA, miRBase Seed family mature

microRNAs (1):
- mmu-miR-2136

microRNA set: UGGGUGU
